glycine biosynthesis II
Saccharomyces cerevisiae, YeastCyc, ConsensusPathDB

Genes (3):
GCV2, GCV1, LPD1
